Organism: Gallus gallus
Source: miRDB v6.0
Method: targets predicted by MirTarget, scored from 50 to 100; a score above 80 is most likely real

Predicted targets, score 80 to 90 (69):
AFF4, MCU, ZAP70, COL4A5, TOX3, SLC35G1, GAS7, GDPD4, ARHGEF38, NCOA2, HES1, DAGLA, TCF7L2, PDLIM7, LPP, MFSD11, ARF4, VSTM2A, RCSD1, ARSI, PMM2, OTX2, RABL3, PRKAR1A, CHST10,
EBAG9, USP15, BTRC, TMEM209, DFFB, TRPM1, NOTCH2, MTMR10, EPHA2, AKAP14, CORO1C, GABRG2, LOC416197, CBP7C1, SGCG, BIN1, DUSP8, KNTC1, AK2, GPR146, SUPT7L, INPP5A, AKNAD1, PLEKHD1, B9D1,
DGKH, F2RL3, EXOC4, BET1, ASMTL, KHDRBS1, SSH1, PPP1R13B, MEX3A, TLDC1, SUPT20H, MTUS1, CHRNA6, SNRPD3, SLC8A1, TBLX1, SYT6, PKNOX2, DYNC1I1

Predicted targets, score 90 to 100 (49):
- ADAMTS14 (ADAM metallopeptidase with thrombospondin type 1 motif 14)
- AKAP6 (A-kinase anchoring protein 6)
- AP3M2 (adaptor related protein complex 3 mu 2 subunit)
- ARHGDIB (Rho GDP dissociation inhibitor beta)
- B3GAT1 (beta-1,3-glucuronyltransferase 1)
- BMF (Bcl2 modifying factor)
- C2orf50 (chromosome 2 open reading frame 50)
- CACNB4 (calcium voltage-gated channel auxiliary subunit beta 4)
- CAPN3 (calpain 3)
- CBP7D2 (corneous beta protein family 7 subfamily D member 2)
- CCDC85A (coiled-coil domain containing 85A)
- CENPW (centromere protein W)
- CHFR (checkpoint with forkhead and ring finger domains)
- CLASP1 (cytoplasmic linker associated protein 1)
- DPF3 (double PHD fingers 3)
- DRD3 (dopamine receptor D3)
- ERP29 (endoplasmic reticulum protein 29)
- GMIP (GEM interacting protein)
- GSPT2 (G1 to S phase transition 2)
- GSTZ1 (glutathione S-transferase zeta 1)
- HNRNPU (heterogeneous nuclear ribonucleoprotein U)
- HSP90AB1 (heat shock protein 90 alpha family class B member 1)
- LIFR (LIF receptor subunit alpha)
- MBP (myelin basic protein)
- MPRIP (myosin phosphatase Rho interacting protein)
- NAT8L (N-acetyltransferase 8 like)
- NDUFA5 (NADH:ubiquinone oxidoreductase subunit A5)
- NKX3-2 (NK3 homeobox 2)
- NRBF2 (nuclear receptor binding factor 2)
- NXPH2 (neurexophilin 2)
- OGDHL (oxoglutarate dehydrogenase like)
- OVAL (ovalbumin (SERPINB14))
- P2RY2 (purinergic receptor P2Y2)
- PHC3 (polyhomeotic homolog 3)
- PKDREJ (polycystic kidney disease (polycystin) and REJ homolog (sperm receptor for egg jelly homolog, sea urchin))
- PTP4A3 (protein tyrosine phosphatase 4A3)
- RIOK3 (RIO kinase 3)
- RPL37A (ribosomal protein L37a)
- SCD (stearoyl-CoA desaturase)
- SEC14L1 (SEC14 like lipid binding 1)
- SLC1A4 (solute carrier family 1 member 4)
- SOGA1 (suppressor of glucose, autophagy associated 1)
- SPRING1 (SREBF pathway regulator in golgi 1)
- SPRY3 (sprouty RTK signaling antagonist 3)
- TGFA (transforming growth factor alpha)
- TSHZ3 (teashirt zinc finger homeobox 3)
- VGLL3 (vestigial like family member 3)
- XKR6 (XK related 6)
- ZFP91 (ZFP91 ZFP91 zinc finger protein)

Transcript models since retired from RefSeq, score 80 or more (111):
- XM_004937722
- XM_004937723
- XM_004937725
- XM_004937731
- XM_004943815
- XM_004943816
- XM_004950820
- XM_015273697
- XM_015273878
- XM_015275284
- XM_015275530
- XM_015275786
- XM_015276535
- XM_015276536
- XM_015278314
- XM_015278982
- XM_015278983
- XM_015278985
- XM_015280412
- XM_015280413
- XM_015282166
- XM_015282378
- XM_015283013
- XM_015283438
- XM_015283439
- XM_015283441
- XM_015283442
- XM_015283443
- XM_015283444
- XM_015283445
- XM_015283446
- XM_015283447
- XM_015283448
- XM_015283449
- XM_015283450
- XM_015285284
- XM_015285285
- XM_015286157
- XM_015286922
- XM_015286924
- XM_015287075
- XM_015287076
- XM_015287560
- XM_015287564
- XM_015287565
- XM_015287588
- XM_015287841
- XM_015287963
- XM_015287999
- XM_015288794
- XM_015288799
- XM_015288805
- XM_015288813
- XM_015289009
- XM_015289010
- XM_015289803
- XM_015289804
- XM_015289805
- XM_015289809
- XM_015289811
- XM_015289812
- XM_015289813
- XM_015289814
- XM_015289818
- XM_015290007
- XM_015290008
- XM_015290009
- XM_015290011
- XM_015290012
- XM_015290013
- XM_015290014
- XM_015290015
- XM_015290016
- XM_015290017
- XM_015290018
- XM_015290021
- XM_015290022
- XM_015290241
- XM_015290692
- XM_015291435
- XM_015291436
- XM_015291438
- XM_015291439
- XM_015291440
- XM_015292024
- XM_015294155
- XM_015294156
- XM_015294396
- XM_015294406
- XM_015294613
- XM_015294874
- XM_015295291
- XM_015297154
- XM_015297597
- XM_015297923
- XM_015297926
- XM_015297927
- XM_015297928
- XM_015297933
- XM_015297934
- XM_015297936
- XM_015298004
- XM_015298404
- XM_015298405
- XM_015298517
- XM_015299020
- XM_015299021
- XM_015299022
- XM_015299023
- XM_417330
- XM_421181

microRNA: gga-miR-30c-2-3p
